Sepiapterin Reductase Deficiency
Rattus norvegicus, PathWhiz, Enrichment Map gene sets

Identifier: PW000467
Note: members projected from human orthologs

Genes (8):
- Gch1 (GTP cyclohydrolase 1)
- Gchfr (GTP cyclohydrolase I feedback regulator)
- Qdpr (quinoid dihydropteridine reductase)
- Akr1b1 (aldo-keto reductase family 1 member B1)
- Cbr1 (carbonyl reductase 1)
- Dhfr (dihydrofolate reductase)
- Spr (sepiapterin reductase)
- Pts (6-pyruvoyl-tetrahydropterin synthase)
